Organism: Mus musculus
Source: MSigDB 2026.2.Mm, GO biological process

Members (141):
Actr2, Aldh7a1, Ankfy1, Ap1ar, Ap1g1, Ap1s1, Ap4m1, Ap5z1, Arfip1, Arfrp1, Arl1, Arl8b, Armh3, Atp9a, Baiap3, Bet1l, Bltp3b, Ccdc91, Cln3, Cln5, Cltc, Coro7, Dctn1, Dennd2a, Dennd5a,
Dop1a, Dop1b, Ehd3, Eipr1, Eps15, Erc1, Evi5, Gak, Gbf1, Gcc2, Gga1, Gga2, Gosr1, Heatr5a, Heatr5b, Igf2r, Kif16b, Kif1a, Kif1b, Kif1c, Kif5a, Kif5b, Klhl20, Lamp1, Laptm5,
Leprot, Leprotl1, Lrrk2, M6pr, Magel2, Map2, Mapk8, Mecp2, Mon2, Pheta1, Pheta2, Pikfyve, Pip4k2a, Ppfia2, Prepl, Rab14, Rab29, Rab4b, Rab6a, Rab6b, Rab7, Rab7b, Rab9, Rab9b, Rbsn,
Rcsd1, Rgp1, Rhobtb3, Ric1, Rnf126, Rufy1, Sgsm2, Slc30a6, Slc66a2, Snx1, Snx12, Snx2, Snx3, Snx32, Snx5, Snx6, Snx8, Sorl1, Sort1, Spag9, Srsf10, Stx16, Stx5a, Stx6, Sybu,
Sys1, Syt4, Syt7, Tanc2, Tbc1d10a, Tbc1d10b, Tbc1d10c, Tbc1d14, Tbc1d17, Tbc1d23, Tbc1d5, Tmem50a, Tmem50b, Tmem87a, Tmem87b, Tmf1, Tpcn2, Trappc10, Trappc2, Trappc2l, Trappc9, Trim27, Trim46, Ube2o, Usp7,
Vamp3, Vps26a, Vps26b, Vps29, Vps35, Vps51, Vps52, Vps53, Vps54, Vti1a, Vti1b, Washc1, Washc2, Wipf3, Wipi1, Ykt6

Gene set: GOBP_CYTOSOLIC_TRANSPORT
cytosolic transport
Exact source: GO:0016482
